Entamoeba Cysteine proteinase CP4  (Eh CP4)
Therapeutic Target Database, literature-reported target

Gene: Eh CP4
Synonyms: Entamoeba Cysteine proteinase CP4; Cysteine proteinase
EC number: EC 3.4.22.35
Function: Plays a key role in disrupting the colonic epithelial barrier and the innate host immune response during invasion of E. histolytica, the protozoan cause of human amebiasis.

Drugs by highest clinical status
Investigative: WRR605 (inhibitor)
